Organism: Homo sapiens
Source: Harmonizome dataset DISEASES Text-mining Gene-Disease Association Evidence Scores
Set type: disease
Association: gene-disease associations from automated text-mining of biomedical literature
Measurement: association by text-mining

Genes (20):
- RUNX2 (RUNX family transcription factor 2)
- YBX1 (Y-box binding protein 1)
- SP7 (Sp7 transcription factor)
- BGN (biglycan)
- DCN (decorin)
- LGALS1 (galectin 1)
- ATXN3 (ataxin 3)
- IDH2 (isocitrate dehydrogenase (NADP(+)) 2)
- PTPRC (protein tyrosine phosphatase receptor type C)
- IDH1 (isocitrate dehydrogenase (NADP(+)) 1)
- ALPG (alkaline phosphatase, germ cell)
- ALPP (alkaline phosphatase, placental)
- ALPL (alkaline phosphatase, biomineralization associated)
- SPP1 (secreted phosphoprotein 1)
- ABCB1 (ATP binding cassette subfamily B member 1)
- MB (myoglobin)
- RB1 (RB transcriptional corepressor 1)
- BGLAP (bone gamma-carboxyglutamate protein)
- ATP12A (ATPase H+/K+ transporting non-gastric alpha2 subunit)
- ATP4A (ATPase H+/K+ transporting subunit alpha)

Gene list: chondroblastic osteosarcoma
